Organism: Homo sapiens
Source: miEAA, MNDR precursor

microRNAs (544):
hsa-mir-129-1 hsa-mir-30e hsa-mir-132 hsa-mir-449a hsa-mir-1827 hsa-mir-106b hsa-mir-518a-1 hsa-mir-384 hsa-mir-515-1 hsa-mir-1299 hsa-mir-633 hsa-mir-32 hsa-mir-99b hsa-mir-34a hsa-mir-30b hsa-mir-126 hsa-mir-548c hsa-mir-365a hsa-mir-208b hsa-mir-489 hsa-mir-511 hsa-mir-500b hsa-mir-124-1 hsa-mir-544b hsa-mir-133a-1
hsa-mir-642b hsa-mir-367 hsa-mir-379 hsa-mir-196a-1 hsa-mir-1323 hsa-mir-320a hsa-mir-941-4 hsa-mir-29b-2 hsa-mir-513a-2 hsa-mir-1287 hsa-mir-1258 hsa-mir-675 hsa-let-7f-2 hsa-mir-152 hsa-mir-646 hsa-mir-602 hsa-mir-7-1 hsa-mir-505 hsa-mir-99a hsa-mir-571 hsa-mir-326 hsa-mir-196a-2 hsa-mir-520a hsa-mir-153-1 hsa-mir-150
hsa-mir-129-2 hsa-mir-615 hsa-mir-614 hsa-mir-483 hsa-mir-224 hsa-mir-610 hsa-mir-1296 hsa-mir-26b hsa-mir-154 hsa-mir-933 hsa-mir-548b hsa-mir-659 hsa-mir-451b hsa-mir-520c hsa-mir-212 hsa-mir-490 hsa-mir-452 hsa-mir-182 hsa-mir-1229 hsa-mir-1293 hsa-mir-550a-1 hsa-mir-34c hsa-mir-135a-1 hsa-mir-526b hsa-mir-593
hsa-mir-1915 hsa-mir-1302-1 hsa-mir-1236 hsa-mir-1245a hsa-mir-1297 hsa-mir-376a-2 hsa-mir-551a hsa-mir-181b-1 hsa-mir-769 hsa-mir-3130-1 hsa-mir-523 hsa-mir-425 hsa-mir-3186 hsa-mir-575 hsa-mir-744 hsa-mir-548a-2 hsa-mir-190b hsa-mir-515-2 hsa-mir-521-2 hsa-mir-361 hsa-mir-133b hsa-mir-374a hsa-mir-125b-2 hsa-mir-647 hsa-mir-650
hsa-mir-16-2 hsa-mir-139 hsa-mir-873 hsa-mir-561 hsa-mir-17 hsa-mir-601 hsa-mir-874 hsa-mir-526a-2 hsa-mir-1469 hsa-mir-202 hsa-mir-28 hsa-mir-223 hsa-let-7f-1 hsa-mir-491 hsa-mir-526a-1 hsa-mir-146a hsa-mir-1180 hsa-mir-484 hsa-mir-23b hsa-mir-513c hsa-mir-103b-2 hsa-mir-153-2 hsa-mir-145 hsa-mir-1233-1 hsa-mir-509-2
hsa-mir-19a hsa-mir-642a hsa-mir-103b-1 hsa-mir-1246 hsa-mir-519e hsa-mir-328 hsa-mir-432 hsa-let-7e hsa-mir-331 hsa-mir-302d hsa-mir-498 hsa-mir-619 hsa-mir-548d-2 hsa-mir-513a-1 hsa-mir-155 hsa-mir-15a hsa-mir-148b hsa-mir-2110 hsa-mir-448 hsa-mir-520f hsa-mir-195 hsa-mir-1228 hsa-mir-181a-1 hsa-mir-636 hsa-mir-299
hsa-mir-302e hsa-mir-378a hsa-mir-591 hsa-mir-1301 hsa-mir-24-2 hsa-mir-510 hsa-mir-199a-2 hsa-mir-21 hsa-mir-661 hsa-mir-221 hsa-mir-766 hsa-mir-1181 hsa-let-7g hsa-mir-377 hsa-mir-514a-3 hsa-mir-935 hsa-mir-449b hsa-mir-524 hsa-mir-185 hsa-mir-765 hsa-mir-1302-7 hsa-mir-103a-2 hsa-mir-181c hsa-mir-501 hsa-mir-632
hsa-mir-1271 hsa-mir-648 hsa-mir-660 hsa-mir-375 hsa-mir-382 hsa-mir-518c hsa-mir-3179-3 hsa-mir-577 hsa-mir-29c hsa-mir-30c-2 hsa-mir-128-2 hsa-mir-26a-1 hsa-mir-519c hsa-mir-1260a hsa-mir-519b hsa-mir-140 hsa-mir-194-2 hsa-mir-10b hsa-mir-410 hsa-mir-1305 hsa-mir-92b hsa-mir-218-2 hsa-mir-143 hsa-mir-193b hsa-mir-630
hsa-mir-569 hsa-mir-320c-2 hsa-mir-663a hsa-mir-31 hsa-mir-323b hsa-mir-142 hsa-mir-1302-8 hsa-mir-590 hsa-mir-107 hsa-mir-514a-1 hsa-mir-329-1 hsa-mir-454 hsa-mir-190a hsa-mir-548a-3 hsa-mir-3940 hsa-mir-101-2 hsa-mir-27a hsa-mir-519a-1 hsa-mir-2355 hsa-mir-519a-2 hsa-mir-105-2 hsa-mir-3179-2 hsa-mir-302c hsa-mir-210 hsa-mir-574
hsa-mir-598 hsa-mir-20a hsa-mir-433 hsa-mir-592 hsa-mir-301a hsa-mir-7-3 hsa-mir-1249 hsa-mir-301b hsa-mir-655 hsa-mir-628 hsa-mir-550b-1 hsa-mir-422a hsa-mir-134 hsa-mir-1302-6 hsa-mir-708 hsa-mir-513b hsa-mir-1285-2 hsa-mir-654 hsa-mir-2861 hsa-mir-516a-1 hsa-mir-942 hsa-mir-542 hsa-mir-500a hsa-mir-181a-2 hsa-mir-188
hsa-mir-149 hsa-mir-429 hsa-mir-548a-1 hsa-mir-3163 hsa-mir-624 hsa-mir-337 hsa-mir-423 hsa-mir-718 hsa-mir-1179 hsa-mir-449c hsa-mir-668 hsa-mir-378g hsa-mir-10a hsa-mir-616 hsa-mir-1202 hsa-mir-302a hsa-mir-767 hsa-mir-1286 hsa-mir-320d-1 hsa-mir-216b hsa-let-7d hsa-mir-298 hsa-mir-1471 hsa-mir-1273c hsa-mir-421
hsa-mir-378e hsa-mir-130a hsa-let-7a-1 hsa-mir-572 hsa-mir-378c hsa-mir-320c-1 hsa-mir-520h hsa-mir-378d-1 hsa-mir-320b-2 hsa-mir-335 hsa-mir-499b hsa-mir-640 hsa-mir-507 hsa-mir-1302-2 hsa-mir-596 hsa-mir-514a-2 hsa-mir-520b hsa-mir-19b-1 hsa-mir-181b-2 hsa-mir-532 hsa-mir-564 hsa-mir-495 hsa-mir-208a hsa-mir-33a hsa-mir-151b
hsa-mir-320e hsa-mir-371a hsa-mir-217 hsa-mir-29a hsa-mir-122 hsa-mir-520e hsa-mir-544a hsa-mir-603 hsa-mir-583 hsa-mir-222 hsa-mir-451a hsa-mir-499a hsa-mir-363 hsa-mir-657 hsa-mir-378b hsa-mir-18a hsa-mir-455 hsa-mir-133a-2 hsa-mir-758 hsa-mir-944 hsa-mir-345 hsa-mir-376c hsa-mir-527 hsa-mir-637 hsa-mir-378d-2
hsa-mir-297 hsa-mir-522 hsa-mir-196b hsa-mir-29b-1 hsa-mir-125a hsa-mir-941-1 hsa-mir-487b hsa-mir-147a hsa-mir-518e hsa-mir-340 hsa-mir-557 hsa-mir-325 hsa-mir-492 hsa-mir-617 hsa-mir-622 hsa-mir-497 hsa-mir-1233-2 hsa-mir-200b hsa-mir-612 hsa-mir-296 hsa-mir-95 hsa-mir-373 hsa-mir-1183 hsa-mir-424 hsa-mir-605
hsa-mir-518a-2 hsa-mir-545 hsa-mir-300 hsa-mir-187 hsa-mir-938 hsa-mir-34b hsa-mir-151a hsa-mir-138-1 hsa-mir-365b hsa-mir-33b hsa-mir-885 hsa-mir-760 hsa-let-7c hsa-mir-662 hsa-mir-198 hsa-mir-197 hsa-mir-1207 hsa-mir-711 hsa-mir-372 hsa-mir-521-1 hsa-mir-1-1 hsa-mir-24-1 hsa-mir-608 hsa-mir-378i hsa-mir-411
hsa-mir-599 hsa-mir-3151 hsa-mir-516a-2 hsa-mir-552 hsa-mir-127 hsa-mir-302f hsa-mir-148a hsa-mir-641 hsa-mir-1245b hsa-mir-218-1 hsa-mir-431 hsa-mir-1224 hsa-mir-211 hsa-mir-520d hsa-mir-509-3 hsa-mir-92a-1 hsa-mir-215 hsa-mir-194-1 hsa-mir-128-1 hsa-mir-600 hsa-mir-539 hsa-mir-509-1 hsa-mir-638 hsa-mir-4257 hsa-mir-629
hsa-mir-652 hsa-mir-487a hsa-mir-635 hsa-mir-493 hsa-mir-26a-2 hsa-mir-339 hsa-mir-200a hsa-mir-101-1 hsa-mir-186 hsa-mir-663b hsa-mir-200c hsa-mir-204 hsa-mir-1275 hsa-mir-409 hsa-mir-18b hsa-mir-378h hsa-mir-595 hsa-mir-518b hsa-mir-135b hsa-mir-199a-1 hsa-mir-376a-1 hsa-mir-9-1 hsa-mir-504 hsa-mir-362 hsa-mir-15b
hsa-mir-330 hsa-mir-567 hsa-mir-346 hsa-mir-25 hsa-let-7i hsa-mir-19b-2 hsa-mir-611 hsa-mir-30d hsa-mir-214 hsa-mir-450b hsa-mir-506 hsa-mir-621 hsa-mir-383 hsa-mir-1234 hsa-mir-1302-3 hsa-mir-488 hsa-mir-376b hsa-mir-502 hsa-mir-191 hsa-mir-135a-2 hsa-mir-1266 hsa-mir-4306 hsa-mir-1256 hsa-let-7a-2 hsa-mir-516b-1
hsa-mir-548d-1 hsa-mir-105-1 hsa-mir-512-1 hsa-mir-1285-1 hsa-mir-324 hsa-mir-181d hsa-mir-520g hsa-mir-27b hsa-mir-550a-2 hsa-mir-1303 hsa-mir-100 hsa-mir-302b hsa-mir-1909 hsa-mir-381 hsa-mir-96 hsa-mir-1322 hsa-mir-320d-2 hsa-mir-329-2 hsa-mir-1247 hsa-mir-570 hsa-mir-98 hsa-mir-370 hsa-mir-183 hsa-mir-671 hsa-mir-342
hsa-mir-941-3 hsa-mir-23a hsa-mir-1-2 hsa-mir-30a hsa-mir-1302-5 hsa-mir-323a hsa-mir-147b hsa-mir-124-3 hsa-mir-9-2 hsa-mir-93 hsa-mir-144 hsa-mir-106a hsa-mir-485 hsa-mir-450a-2 hsa-mir-589 hsa-mir-3179-1 hsa-mir-550b-2 hsa-mir-3130-2 hsa-mir-512-2 hsa-mir-320b-1 hsa-mir-30c-1 hsa-mir-16-1 hsa-mir-582 hsa-let-7a-3 hsa-mir-450a-1
hsa-mir-141 hsa-mir-199b hsa-mir-503 hsa-mir-3196 hsa-mir-517c hsa-mir-193a hsa-mir-627 hsa-mir-1231 hsa-mir-192 hsa-mir-92a-2 hsa-mir-103a-1 hsa-mir-658 hsa-mir-1302-4 hsa-mir-508 hsa-mir-1290 hsa-mir-138-2 hsa-mir-1227 hsa-mir-517a hsa-mir-516b-2 hsa-mir-374b hsa-mir-9-3 hsa-mir-584 hsa-mir-146b hsa-mir-378f hsa-mir-3148
hsa-mir-518f hsa-mir-519d hsa-mir-22 hsa-mir-7-2 hsa-mir-205 hsa-mir-369 hsa-let-7b hsa-mir-136 hsa-mir-216a hsa-mir-20b hsa-mir-494 hsa-mir-125b-1 hsa-mir-338 hsa-mir-922 hsa-mir-625 hsa-mir-550a-3 hsa-mir-130b hsa-mir-525 hsa-mir-124-2

microRNA set: Diabetic retinopathy
